Organism: Homo sapiens
Source: ChEA3 tissue library, fibroblast
Content: genes co-expressed with the factor in samples of this tissue

Co-expressed genes (300):
HOXD10, FOXL2NB, HOXD11, GLRXP3, PXK, RP11-79P5.10, AC067945.3, RP11-368P15.1, EEF1GP1, FAM177B, TAPBP, SUCLA2P1, RSPH14, RP11-64K7.1, FTL, UGCG, RP11-288E14.2, RPS16P9, RAD17P1, SFTPB, STAT2, CTTN, TOR1AIP2, STOM, RP11-441A11.1,
IFITM2, RP11-288D15.1, CTSLP1, AC079834.1, SAR1A, GAPDHP45, CTD-2313J17.3, TXLNA, RP11-234B24.6, ANXA1, CSNK1A1, DNAJC3, STK32A, LYL1, PDCL3P1, TRBV8-2, CPNE8, AC097374.2, RPL34P17, RP11-687F6.4, SLC25A5P1, RP11-124G5.1, TRA2A, RP11-612J15.3, TOB1,
PPP2R5C, HSPB3, HOXA10, RPL23AP97, GCNT4, RP11-78H18.2, RP11-111F16.2, NF1P3, CFL1P7, AC093106.4, RNF223, FTLP2, RP11-3M1.3, SAMD8, NAMPTP1, TRPV3, ANXA2P1, CSMD2, RP11-305M3.2, GLRX, PPP1CB, CAPZA1, RP11-371A22.1, MASP1, SLC48A1,
JAK3, FMO4, ULK2, RP11-822E23.4, TFAP2C, NQO1, PSG10P, TBC1D24, PSME2P2, RP11-802O23.4, HSPD1P16, FKBP1C, AGPS-DT, MTCO1P42, RPSAP53, RP11-448G4.2, HOXD8, OTUD6A, TWSG1, SPCS2P4, HSP90AA6P, SYBU, RP11-74M13.4, RP11-261C10.7, RP11-170N16.1,
RPS23P2, CACUL1, ARID5B, HOXD4, CTD-2224J9.8, RP11-85G20.2, AC018738.2, RPL35AP15, HOXD3, PHYHD1, RP11-466F5.6, TWIST1, XX-FW81066F1.2, RP11-414C16.1, L3MBTL3, RP11-423E7.1, RPL7L1P2, CNP, RP11-14C10.2, AK4P2, CIROZ, RP11-548K12.3, PDE6G, AP000350.10, CAGE1,
BICC1, ADH5P2, CTC-260F20.3, TUBG2, RP11-9D8.1, TLK1, RP4-641G12.4, RPL36AP15, SLC25A27, C6orf62, SEC22B, TBX15, DAQB-331I12.15, RP11-158D2.1, TENT5C, LCLAT1, PRORY, NDST2, THRAP3, USP22, PLEKHH3, CCDC126, AC104634.3, NUDT3, TMEM170B,
USP9YP10, ERO1A, AC093850.1, GDPD5, HSPE1P3, CLEC4A, RP11-385J1.3, RP11-182I10.1, HOXC4, TNFAIP2, RAP2B, EIF4EP2, AL590762.6, TAFA1, RP11-903H12.5, EEF1A1P2, UBL4B, FBXW4, PCED1B, TAS2R12P, HTR5BP, CEACAM22P, RP11-72I8.2, RP11-136I14.3, CFAP97D1,
CBX6, BMPR1AP2, UBE2FP2, APOBEC3G, KRTAP1-1, ELSPBP1, RPL7P51, GAPDHP74, HECA, ZDHHC8BP, RP11-290I21.2, RPL3P8, ZC3H11B, PINLYP, DCUN1D1, RP11-201K10.3, DGKB, LGALS17A, UBE4A, SSPN, MKRN9P, TEKT4P2, TASL, RP11-345P4.6, SMARCA2,
ACAD11, EEF1A1P8, AKR1B1P4, AC009336.19, SNX5P1, RBM22P3, CNEP1R1, LSM12, RP11-750I4.2, TOMM20L, CES1P1, AVIL, DDI1, SDCBPP2, RPL21P109, NBPF17P, FYCO1, RP11-355K23B.1, EEF1A1P36, GGT6, NYAP2, DRC5, HNRNPA1P2, NBPF2P, RP11-40G16.1,
CTC-470E21.1, FKBP9, URGCP-MRPS24, SRPRB, MYB, CHP1, RBMS3, BHMT2, PSMC1P2, RPL21P11, RP11-362F19.2, ATXN1, LYST, IRX2-DT, OR2D3, RP11-114M5.3, RPL31P50, RP11-404K5.2, HSPB2, FAM171B, RPL15P1, FTLP17, CFAP263, STRN3, SRD5A3P1,
RP11-407P2.1, DMGDH, SLC16A4, QPCT, TMIGD2, LILRA2, BNIP3L, RPL12P37, HFE, HOXA9, RP11-736I10.2, AP000619.6, RP11-64C12.9, PLA2G4E, TRBV7-3, RP4-633I8.3, SGCE, RP11-247I13.3, PTPN7, CMTM2, CYCSP4, ADCY4, CRLF2, FNIP1, MTND6P7,
CTD-2301A4.3, CD300LG, ABCB4, ZNF517, TCAM1P, MRPS36P1, MARCKS, RP4-607J2.1, C8orf44, ZNF587P1, GTF2E1, JAZF1, HERC2P10, RP11-673E1.3, RP11-526I8.2, OR1Q1, SLC47A2, EEF1AKMT3, WNT9B, RP11-811O14.1, RP11-73B8.1, RPL7P33, EVA1C, RPS5P2, TBL1XR1

Transcription factor: HOXD9 (homeobox D9)
